# MP_ABNORMAL_STRIDE_LENGTH

Organism: Mus musculus
Source: MSigDB 2026.2.Mm, Mammalian Phenotype Ontology

abnormal average distance between steps

Members (87):
- Adnp (activity-dependent neuroprotective protein)
- Aga (aspartylglucosaminidase)
- Akr1c14 (aldo-keto reductase family 1, member C14)
- Ank3 (ankyrin 3, epithelial)
- Ankfy1 (ankyrin repeat and FYVE domain containing 1)
- Apc2 (APC regulator of WNT signaling pathway 2)
- Arsa (arylsulfatase A)
- Atm (ataxia telangiectasia mutated)
- Atp13a2 (ATPase type 13A2)
- Atp1a3 (ATPase, Na+/K+ transporting, alpha 3 polypeptide)
- Atp2b1 (ATPase, Ca++ transporting, plasma membrane 1)
- Bckdk (branched chain ketoacid dehydrogenase kinase)
- Bicd2 (BICD cargo adaptor 2)
- Cacna1a (calcium channel, voltage-dependent, P/Q type, alpha 1A subunit)
- Cav1 (caveolin 1, caveolae protein)
- Cend1 (cell cycle exit and neuronal differentiation 1)
- Cfap276 (cilia and flagella associated protein 276)
- Ciz1 (CDKN1A interacting zinc finger protein 1)
- Cln3 (CLN3 lysosomal/endosomal transmembrane protein, battenin)
- Cplx2 (complexin 2)
- Ctsf (cathepsin F)
- Dctn1 (dynactin 1)
- Ddhd2 (DDHD domain containing 2)
- Dgkg (diacylglycerol kinase, gamma)
- Dmd (dystrophin, muscular dystrophy)
- Dmrt3 (doublesex and mab-3 related transcription factor 3)
- Dnm2 (dynamin 2)
- Epb41l3 (erythrocyte membrane protein band 4.1 like 3)
- Fxr1 (FMR1 autosomal homolog 1)
- Fzd4 (frizzled class receptor 4)
- Gdap1 (ganglioside-induced differentiation-associated-protein 1)
- Glra1 (glycine receptor, alpha 1 subunit)
- Glrb (glycine receptor, beta subunit)
- Gnao1 (guanine nucleotide binding protein, alpha O)
- Grid2 (glutamate receptor, ionotropic, delta 2)
- Gt(ROSA)26Sor (gene trap ROSA 26, Philippe Soriano)
- Hgsnat (heparan-alpha-glucosaminide N-acetyltransferase)
- Hip1 (huntingtin interacting protein 1)
- Hipk2 (homeodomain interacting protein kinase 2)
- Hmbs (hydroxymethylbilane synthase)
- Hnrnph2 (heterogeneous nuclear ribonucleoprotein H2)
- Hnrnpu (heterogeneous nuclear ribonucleoprotein U)
- Hprt1 (hypoxanthine phosphoribosyltransferase 1)
- Htt (huntingtin)
- Ids (iduronate 2-sulfatase)
- Immt (inner membrane protein, mitochondrial)
- Kcna2 (potassium voltage-gated channel, shaker-related subfamily, member 2)
- Kcnd3 (potassium voltage-gated channel, Shal-related family, member 3)
- Kcnma1 (potassium large conductance calcium-activated channel, subfamily M, alpha member 1)
- Kcnn2 (potassium intermediate/small conductance calcium-activated channel, subfamily N, member 2)
- Kl (klotho)
- Kmt2d (lysine (K)-specific methyltransferase 2D)
- Marveld1 (MARVEL (membrane-associating) domain containing 1)
- Mcoln1 (mucolipin 1)
- Mdga2 (MAM domain containing glycosylphosphatidylinositol anchor 2)
- Mecp2 (methyl CpG binding protein 2)
- Mettl3 (methyltransferase 3, N6-adenosine-methyltransferase complex catalytic subunit)
- Mtmr2 (myotubularin related protein 2)
- Nacc1 (nucleus accumbens associated 1, BEN and BTB (POZ) domain containing)
- Ndrg1 (N-myc downstream regulated gene 1)
- Npas3 (neuronal PAS domain protein 3)
- Park7 (Parkinson disease (autosomal recessive, early onset) 7)
- Pcdha9 (protocadherin alpha 9)
- Pgam5 (phosphoglycerate mutase family member 5)
- Plcb4 (phospholipase C, beta 4)
- Prex2 (phosphatidylinositol-3,4,5-trisphosphate-dependent Rac exchange factor 2)
- Prkn (parkin RBR E3 ubiquitin protein ligase)
- Psap (prosaposin)
- Qki (quaking, KH domain containing RNA binding)
- Rac3 (Rac family small GTPase 3)
- Rnd3 (Rho family GTPase 3)
- Selenop (selenoprotein P)
- Sgce (sarcoglycan, epsilon)
- Shank3 (SH3 and multiple ankyrin repeat domains 3)
- Slc17a5 (solute carrier family 17 (anion/sugar transporter), member 5)
- Slc6a3 (solute carrier family 6 (neurotransmitter transporter, dopamine), member 3)
- Snca (synuclein, alpha)
- Spast (spastin)
- Stub1 (STIP1 homology and U-Box containing protein 1)
- Tbc1d7 (TBC1 domain family, member 7)
- Tbp (TATA box binding protein)
- Thoc2 (THO complex 2)
- Tpp1 (tripeptidyl peptidase I)
- Vdr (vitamin D (1,25-dihydroxyvitamin D3) receptor)
- Vps13a (vacuolar protein sorting 13A)
- Washc4 (WASH complex subunit 4)
- Wdr81 (WD repeat domain 81)

Exact source: MP:0012690
